PAX3 (paired box 3)
Homo sapiens, GTRD 20.06

Method: at least one ChIP-seq meta-cluster of the factor in the promoter, -1000 to +100 bp from the transcription start site

Bound genes (2203):
A3GALT2, AAAS, AATF, ABRACL, AC000372.1, AC002428.1, AC003035.2, AC004702.1, AC004852.2, AC004870.2, AC004946.2, AC005082.1, AC005154.3, AC005342.1, AC005786.2, AC006460.1, AC007223.1, AC007384.1, AC007570.1, AC007601.2, AC007849.1, AC008154.2, AC008277.1, AC008652.1, AC008972.1,
AC008992.1, AC009095.1, AC009119.2, AC009120.2, AC009268.2, AC009387.1, AC009411.1, AC009754.1, AC010547.2, AC010632.1, AC010731.2, AC010976.1, AC011525.1, AC013391.2, AC015818.2, AC018607.1, AC018904.2, AC020905.1, AC021382.1, AC022031.1, AC023137.1, AC025947.1, AC026191.1, AC026780.2, AC027031.1,
AC027045.2, AC034195.1, AC034234.1, AC040174.2, AC040936.1, AC044873.1, AC060809.1, AC064834.1, AC067956.1, AC068057.1, AC068389.3, AC068599.1, AC068888.2, AC068985.1, AC069120.1, AC072062.1, AC073052.2, AC073071.1, AC073655.1, AC073896.4, AC074031.1, AC074257.1, AC079203.2, AC079907.1, AC080013.5,
AC083843.2, AC087276.2, AC087399.1, AC087430.1, AC087501.1, AC087565.2, AC087620.1, AC090138.1, AC090503.2, AC090510.3, AC090802.1, AC090971.5, AC091185.1, AC092620.1, AC092958.2, AC093083.1, AC093206.1, AC093334.1, AC093849.1, AC096666.1, AC096708.3, AC096736.1, AC097641.2, AC100781.1, AC100830.2,
AC103591.3, AC103808.1, AC103808.5, AC103996.2, AC104071.1, AC104129.1, AC105094.1, AC105105.1, AC105389.1, AC106028.5, AC106037.3, AC106738.1, AC106799.1, AC107308.1, AC108063.1, AC108472.1, AC109464.2, AC114488.3, AC120498.9, AC130371.1, AC130404.1, AC136424.2, AC243773.2, AC245014.3, ACACA,
ACAD10, ACP3, ACSL5, ACTN2, ADAM1B, ADAM28, ADAMTS10, ADARB2, ADD1, ADGRD1, ADGRF4, ADGRL2, ADK, ADNP, AF067845.4, AF240627.1, AF241725.1, AFF1, AFP, AGAP3, AGO2, AGR2, AHCTF1, AHR, AHSA2P,
AIDAP2, AIG1P1, AK4P5, AKAP1, AKAP2, AKAP9, AKTIP, AL008638.4, AL008726.1, AL021578.1, AL022396.1, AL031667.3, AL031773.1, AL034347.1, AL034548.1, AL049812.2, AL121790.1, AL132656.3, AL137076.1, AL137804.1, AL137856.1, AL139002.1, AL160290.1, AL162408.1, AL162464.1,
AL352977.1, AL352984.1, AL353740.1, AL354950.1, AL355297.3, AL355526.1, AL356299.2, AL358176.1, AL358292.1, AL359397.2, AL359682.1, AL360012.1, AL360169.1, AL390816.1, AL442638.1, AL445123.1, AL445193.2, AL445223.1, AL450270.1, AL450344.3, AL451140.1, AL512283.1, AL512598.1, AL512662.1, AL589642.2,
AL590302.1, AL645941.1, AL713851.2, AL713923.1, AL731575.1, ALB, ALDH1A2, ALDH1A3-AS1, ALDH3A2, ALG10, ALG14, ALKBH3, ALKBH5, ALMS1-IT1, AMZ2P1, ANAPC15, ANAPC5, ANGPT1, ANKAR, ANKHD1, ANKHD1-DT, ANKHD1-EIF4EBP3, ANKRD10, ANKRD12, ANKRD44,
ANKRD6, ANKRD60, ANKS1B, ANO3, ANTXR2, ANXA5, AOAH, AOPEP, AOX2P, AP000757.2, AP000855.1, AP000864.1, AP001442.1, AP003064.2, AP006295.1, AP2B1, AP2M1, AP3S1, APBB2, APC, APOO, ARFGAP3, ARFIP1, ARHGAP10, ARHGAP15,
ARHGAP19, ARHGAP21, ARHGAP28, ARHGEF10, ARHGEF26-AS1, ARHGEF28, ARID1A, ARID1B, ARIH1, ARMH3, ARMH4, ARNT, ARPC2, ARPP21, ARPP21-AS1, ARSB, ARSL, ART3, ASAH1, ASAP1, ASB9, ASPH, ASS1, ATG12, ATG14,
ATG16L1, ATG5, ATM, ATOSA, ATP10B, ATP10D, ATP11A, ATP1A1-AS1, ATP2A2, ATP5MK, ATP6V0A4, ATP6V0D2, ATP6V1B2, ATP6V1C1, ATP6V1D, ATP9B, ATXN7, AURKA, AUTS2, AZIN1, B3GLCT, B4GAT1, B4GAT1-DT, BAALC, BACE2,
BACH2, BANP, BBX, BCAS3, BFSP1, BHMT, BIRC3, BIRC6, BKGD, BLTP1, BMX, BPIFB2, BPIFB9P, BPNT1, BRCA1, BRCA2, BRD2, BRPF1, BSPRY, BTF3, BTLA, BTNL2, BZW1, C11orf42, C12orf60,
C12orf76, C14orf39, C18orf54, C1orf141, C2orf92, C3orf38, C5orf58, C6orf52, C6orf89, C8orf76, CA5B, CA5BP1, CAAP1, CAB39L, CACNA1G, CACTIN, CALCOCO1, CALM1, CAMTA1, CAPN2, CAPN7, CASC18, CCDC122, CCDC141, CCDC159,
CCDC162P, CCDC175, CCDC186, CCDC192, CCDC59, CCDC6, CCDC81, CCIN, CCNE1, CCNL1, CCSER2, CCT6B, CD300LD-AS1, CD4, CD47, CD86, CDCA2, CDH12, CDH13, CDH2, CDH20, CDH8, CDIP1, CDK1, CDK12,
CDK4P1, CDKL3, CDON, CDYL, CELF2, CEMIP2, CENPU, CEP57, CERS5, CFAP126, CFAP20, CFAP299, CFAP91, CFAP97P1, CFHR3, CFTR, CH25H, CHD6, CHD7, CHD9, CHMP1B, CHN2, CHP1, CHRM3, CHRM3-AS2,
CHSY1, CHUK, CITED2, CLASP2, CLC, CLCN3, CLCN3P1, CLDN18, CLEC1B, CLEC2D, CLEC9A, CLIC5, CLK4, CLN3, CLPB, CLTC, CLYBL, CMPK2, CNIH4, CNNM2, CNOT1, CNOT2, CNTLN, CNTRL, COA1,
COBLL1, COCH-AS1, COL15A1, COL28A1, COL6A3, COQ2, COQ4, CORO1C, COX16, CPAP, CPB1, CPLX4, CPNE4, CPNE6, CRADD, CREB1, CREB5, CRIPTO3, CRISP3, CRPPA, CRYZL1, CSDE1, CSMD3, CSN1S1, CSN1S2AP,
CSTF1, CSTPP1, CTAGE11P, CTIF, CTNNA3, CTNNB1, CTR9, CTSA, CTTNBP2, CUEDC1, CUL3, CWC27, CXCL10, CXXC5, CYB5R4, CYP19A1, CYP1B1-AS1, CYP20A1, CYP39A1, CYRIB, CYTH3, DAAM1, DAG1, DARS1-AS1, DBP,
DCBLD2, DCC, DCP1B, DCTN1, DCUN1D2, DCUN1D4, DCUN1D5, DCX, DDC, DDX10, DDX12B, DDX5, DDX52, DECR1, DEFB109F, DENND2B, DENND3, DENND4A, DENND5A, DEPDC5, DGKI, DHDDS, DHPS, DIAPH3, DICER1,
DIS3L, DKK1, DKK2, DLG2, DLGAP1, DLGAP2, DLGAP4-AS1, DMD, DMRTA2, DMXL2, DNAAF11, DNAH9, DNAI4, DNAJB1, DNAJB12, DNAJB4, DNAJB6, DNAJC21, DNAJC24, DNAJC5G, DNM2, DNM3, DOCK11, DOCK2, DOCK4,
DOK5, DPH5-DT, DPP4, DPP9, DPY19L4P2, DPYD-AS2, DPYS, DRGX, DSCAML1, DST, DTNA, DUXAP11, DYM, DYNC2I2, DYNLRB1, DYRK4, EBAG9, EBLN1, ECT2, ECT2L, EEF1A1P25, EEF1A1P42, EEF1AKMT2, EFR3A, EGLN3,
EHBP1, EI24, EID1, EIF3F, EIF4H, ELAVL2, ELL2, ELOBP4, ELP2, ELP4, EMCN, ENAH, ENOX1, ENPP6, ENSA, ENSG00000132204, ENSG00000169084, ENSG00000169093, ENSG00000169253, ENSG00000176124, ENSG00000182621, ENSG00000197258, ENSG00000204904, ENSG00000206120, ENSG00000213160,
ENSG00000213187, ENSG00000213509, ENSG00000214559, ENSG00000215049, ENSG00000215094, ENSG00000215184, ENSG00000215447, ENSG00000215483, ENSG00000219993, ENSG00000223416, ENSG00000223503, ENSG00000224059, ENSG00000224192, ENSG00000224367, ENSG00000224563, ENSG00000224783, ENSG00000224987, ENSG00000225039, ENSG00000225603, ENSG00000225727, ENSG00000225760, ENSG00000225879, ENSG00000225885, ENSG00000226766, ENSG00000226962,
ENSG00000227014, ENSG00000227028, ENSG00000227173, ENSG00000227482, ENSG00000227660, ENSG00000227666, ENSG00000228055, ENSG00000228124, ENSG00000228340, ENSG00000228360, ENSG00000228445, ENSG00000228600, ENSG00000228624, ENSG00000228665, ENSG00000228928, ENSG00000228956, ENSG00000229016, ENSG00000229127, ENSG00000229550, ENSG00000229666, ENSG00000229694, ENSG00000230030, ENSG00000230185, ENSG00000230337, ENSG00000230525,
ENSG00000230617, ENSG00000230630, ENSG00000231017, ENSG00000231211, ENSG00000231335, ENSG00000231529, ENSG00000231567, ENSG00000231625, ENSG00000231931, ENSG00000232022, ENSG00000232046, ENSG00000232457, ENSG00000232518, ENSG00000232646, ENSG00000232994, ENSG00000233723, ENSG00000233751, ENSG00000233854, ENSG00000234136, ENSG00000234207, ENSG00000234259, ENSG00000234332, ENSG00000234356, ENSG00000234360, ENSG00000234551,
ENSG00000234721, ENSG00000234770, ENSG00000234964, ENSG00000235009, ENSG00000235497, ENSG00000235501, ENSG00000235606, ENSG00000235790, ENSG00000236258, ENSG00000236963, ENSG00000237436, ENSG00000237444, ENSG00000237876, ENSG00000237922, ENSG00000237987, ENSG00000238257, ENSG00000238837, ENSG00000239719, ENSG00000239801, ENSG00000239924, ENSG00000240291, ENSG00000240759, ENSG00000240790, ENSG00000241143, ENSG00000241146,
ENSG00000241456, ENSG00000241592, ENSG00000241913, ENSG00000242180, ENSG00000242209, ENSG00000242267, ENSG00000242735, ENSG00000243256, ENSG00000243423, ENSG00000243799, ENSG00000244538, ENSG00000244604, ENSG00000244879, ENSG00000245526, ENSG00000246250, ENSG00000246283, ENSG00000247199, ENSG00000247324, ENSG00000247844, ENSG00000248222, ENSG00000248227, ENSG00000248577, ENSG00000248794, ENSG00000249084, ENSG00000249112,
ENSG00000249519, ENSG00000249740, ENSG00000249742, ENSG00000249950, ENSG00000249981, ENSG00000250156, ENSG00000250376, ENSG00000250496, ENSG00000250603, ENSG00000250877, ENSG00000251074, ENSG00000251078, ENSG00000251204, ENSG00000251356, ENSG00000251518, ENSG00000251644, ENSG00000251670, ENSG00000252296, ENSG00000253261, ENSG00000253520, ENSG00000253623, ENSG00000253666, ENSG00000253800, ENSG00000253813, ENSG00000253819,
ENSG00000253937, ENSG00000254151, ENSG00000254789, ENSG00000255039, ENSG00000255059, ENSG00000255073, ENSG00000255265, ENSG00000255361, ENSG00000255508, ENSG00000255595, ENSG00000255666, ENSG00000255780, ENSG00000255968, ENSG00000256825, ENSG00000256827, ENSG00000257164, ENSG00000257360, ENSG00000257503, ENSG00000257526, ENSG00000257883, ENSG00000258186, ENSG00000258325, ENSG00000258503, ENSG00000258549, ENSG00000258746,
ENSG00000258776, ENSG00000259221, ENSG00000259246, ENSG00000259269, ENSG00000259287, ENSG00000259380, ENSG00000259608, ENSG00000259652, ENSG00000259905, ENSG00000260450, ENSG00000260455, ENSG00000260565, ENSG00000260795, ENSG00000260797, ENSG00000260848, ENSG00000260927, ENSG00000261313, ENSG00000261326, ENSG00000261575, ENSG00000261832, ENSG00000262990, ENSG00000263606, ENSG00000263684, ENSG00000264488, ENSG00000265356,
ENSG00000265907, ENSG00000266227, ENSG00000266858, ENSG00000267097, ENSG00000267142, ENSG00000267165, ENSG00000267322, ENSG00000267325, ENSG00000267396, ENSG00000267452, ENSG00000267779, ENSG00000268580, ENSG00000268620, ENSG00000268758, ENSG00000269038, ENSG00000269721, ENSG00000269941, ENSG00000270807, ENSG00000270811, ENSG00000270997, ENSG00000271190, ENSG00000271235, ENSG00000271322, ENSG00000271340, ENSG00000271395,
ENSG00000271629, ENSG00000271667, ENSG00000271758, ENSG00000272006, ENSG00000273062, ENSG00000273407, ENSG00000273621, ENSG00000275029, ENSG00000275103, ENSG00000275198, ENSG00000275915, ENSG00000276398, ENSG00000276627, ENSG00000276673, ENSG00000276680, ENSG00000276738, ENSG00000277081, ENSG00000277319, ENSG00000277544, ENSG00000277757, ENSG00000278256, ENSG00000278477, ENSG00000278482, ENSG00000278513, ENSG00000278852,
ENSG00000278951, ENSG00000278993, ENSG00000279114, ENSG00000279221, ENSG00000279311, ENSG00000279315, ENSG00000279346, ENSG00000279366, ENSG00000279390, ENSG00000279410, ENSG00000279415, ENSG00000279500, ENSG00000279503, ENSG00000279702, ENSG00000279722, ENSG00000279743, ENSG00000279856, ENSG00000279904, ENSG00000279919, ENSG00000280251, ENSG00000280340, ENSG00000280347, ENSG00000280348, ENSG00000280351, ENSG00000280836,
ENSG00000281311, ENSG00000281584, ENSG00000283155, ENSG00000283245, ENSG00000283381, ENSG00000283623, ENTPD1, EPB41L3, EPDR1, EPHA2, EPHA4, EPHA7, EPM2A-DT, EPRS1, EPS8, ERBIN, ERC1, ERC2, ERGIC2, ERMAP, ERMARD, ESAM, ESR1, ETFBKMT, EVI5,
EXPH5, EYS, F2RL2, F8, FAABTP, FABP5, FAF2P1, FAM114A1, FAM114A2, FAM135B, FAM13A, FAM13C, FAM168A, FAM169A, FAM228B, FAP, FAR1, FAR2-AS1, FARP1, FARS2-AS1, FARS2-AS2, FARSB, FASTK, FBN2, FBXL14,
FBXL17, FBXO11, FBXO34, FBXO34-AS1, FBXO36, FBXO38, FBXW7, FCHSD2, FCRLA, FENDRR, FERMT3, FEZ2, FGF10, FGF7, FHIP1B, FHL2, FLAD1, FLG-AS1, FLNB, FLVCR1, FMR1, FN1, FNBP4, FNDC3B, FOCAD,
FOXJ3, FOXK2, FOXN3, FOXP1, FOXP2, FRG1, FRG1-DT, FRG2LP, FRG2MP, FRMD4B, FRMD5, FRMD6, FRRS1, FTO, FUBP1, FUZ, FXR1, FYN, G2E3, GABRA1, GABRR1, GAK, GALNT11, GALNT13, GALNT7,
GALNTL5, GANC, GAS2, GAS2L3, GAS6, GAS7, GASK1B-AS1, GATB, GBE1, GBP7, GCC2, GCG, GCLC, GCNT3, GDE1, GDF15, GEMIN8, GEN1, GFER, GGA3, GIN1, GIP, GIPC2, GK, GK3,
GLI3, GLOD4, GLS, GLT8D2, GLYATL1, GMDS, GNA12, GNAL, GNG2, GNPNAT1, GNPTAB, GNRH1, GOLGA1, GOLGA4-AS1, GOLGA7, GORAB, GORASP2, GPATCH4, GPC6-AS1, GPR141, GPR15, GPR161, GRAMD2B, GREB1L, GRID1-AS2,
GRIN2B, GRK4, GRM8, GRWD1, GSDME, GSE1, GSE1-AS1, GSPT1, GSTCD, GTF2H4, GTF2IRD1P1, GTF3C3, GTPBP8, H2AC1, H2BC1, H2BC15, H4C1, H4C8, HAPLN1, HAS3, HBP1, HCG15, HCG25, HDAC9, HECTD1,
HELQ, HES3, HEXB, HGD, HHIP, HIST1H3B, HIVEP1, HK3, HLA-DMA, HMGB1, HMGB1P32, HMGB2, HMGCL, HMGCS1, HMOX2, HNRNPA3, HNRNPC, HNRNPD, HNRNPR, HNRNPU, HOXB-AS1, HOXB2, HS2ST1, HSD17B2, HSD17B4,
HSP90B1, HSPB3, HTR2A, HTR2B, HTR3B, HUS1, IDO1, IFNG-AS1, IFNNP, IFT38, IFT54, IGF2BP3, IGFBPL1, IGSF9B, IL13RA2, IL16, IL33, IL5RA, IL7, IMMP1L, IMPA2, INKA2, INPP4B, INSC, INSIG2,
INSL6, INTS10, INTS5, INTS6, INTS6-AS1, INTS7, IPCEF1, IPO11, IQCH, IQCK, IQSEC3-AS3, ITCH, ITFG1, ITFG2, ITGA6, ITGB1, ITIH4, JAG1, JAZF1, JKAMP, JMJD1C, KANK1, KANSL1L, KATNAL1, KAZN,
KCNH5, KCNK9, KCNMA1, KCNMA1-AS1, KCNMB2, KCNMB3, KCNN2, KCTD1, KCTD9, KDM1A, KDM2A, KDM4B, KDM4C, KDM5C, KDSR, KHDRBS3, KHSRP, KIAA0513, KIAA1143, KIAA1217, KIDINS220, KIF15, KIF1B, KIF21A, KIR3DX1,
KIZ, KLF5, KLHL27, KLHL7, KLRC1, KMT2A, KMT2C, KPNA4, KPNB1, KRABD1-AS1, KRT223P, KRTAP21-2, KTN1, L3HYPDH, LAMA3, LAMB1, LAMC1, LARGE1, LARP7, LBR, LBX1-AS1, LCDR, LCP2, LDB2, LDHA,
LDHC, LEF1-AS1, LGALS3BP, LGALSL, LGI1, LGSN, LIFR, LIMA1, LIMCH1, LIN54, LINC00216, LINC00240, LINC00310, LINC00320, LINC00347, LINC00355, LINC00364, LINC00570, LINC00578, LINC00607, LINC00626, LINC00645, LINC00652, LINC00665, LINC00709,
LINC00710, LINC00919, LINC00958, LINC00972, LINC01020, LINC01074, LINC01082, LINC01111, LINC01116, LINC01140, LINC01206, LINC01239, LINC01435, LINC01470, LINC01495, LINC01572, LINC01574, LINC01584, LINC01589, LINC01591, LINC01708, LINC01739, LINC01829, LINC01846, LINC01849,
LINC01877, LINC01892, LINC01905, LINC02055, LINC02212, LINC02289, LINC02338, LINC02387, LINC02389, LINC02493, LINC02518, LINC02521, LINC02532, LINC02534, LINC02548, LINC02632, LINC02650, LINC02669, LINC02670, LINC02763, LINC02818, LINC02944, LINC03007, LINC03014, LIPG,
LIPH, LIPJ, LIPM, LIPN, LMO1, LMO3, LNCPOIR, LNX1, LOC100128093, LOC100128993, LOC100131557, LOC100419615, LOC100420226, LOC100421201, LOC100422188, LOC100422687, LOC100506551, LOC101927557, LOC101927661, LOC101928475, LOC102546299, LOC102724768, LOC105369306, LOC105370997, LOC105373888,
LOC105374428, LOC105375992, LOC105376070, LOC105376588, LOC107984195, LOC107984377, LOC112268411, LOC124900235, LOC124900311, LOC124900364, LOC124900517, LOC124900892, LOC124902108, LOC124903422, LOC124904072, LOC124904701, LOC124904986, LOC124908058, LOC127814295, LOC284788, LOC645405, LPP, LRBA, LRBA-AS1, LRCH3,
LRIT3, LRP8, LRRC27, LRRC8B, LRRK1, LTBP1, MACO1, MACROH2A1, MAGI1, MALSU1, MAP2K5, MAP4K3, MAP4K4, MAPK10, MAPK4, MARCHF10, MARCHF4, MARF1, MARK3, MAST4, MATR3, MBIP, MC2R, MCC, MCTP1,
MCTP2, MDGA2, MDN1, MEF2C-AS1, MEIS2, MET, Metazoa_SRP, METRNL, METTL17, METTL25, METTL9, MFAP3, MFSD1, MFSD12, MGC27382, MGMT, MGST1, MICAL1, MIER1, MIR100HG, MIR1251, MIR1322, MIR133A1HG, MIR135A2, MIR155HG,
MIR218-1, MIR223HG, MIR2681, MIR297, MIR302D, MIR3169, MIR3171, MIR320C1, MIR3650, MIR3659, MIR367, MIR3685, MIR3692, MIR378E, MIR3973, MIR4279, MIR4452, MIR4466, MIR4501, MIR4527HG, MIR4529, MIR4634, MIR4642, MIR4742, MIR4759,
MIR4799, MIR498, MIR5188, MIR548A3, MIR548AL, MIR548BB, MIR548F2, MIR548H4, MIR6129, MIR6133, MIR634, MIR6885, MIR7-3, MIR7-3HG, MIR802, MIR99AHG, MIS18BP1, MLIP-IT1, MMACHC, MMP2, MMP20, MOCS2, MOCS2-DT, MPL, MPP7,
MPV17L2, MRI1, MRM3, MRPL30, MRPS18C, MRPS23, MRPS27, MRPS31, MS4A1, MSL2, MSRB3, MTATP6P20, MTATP6P23, MTATP6P7, MTBP, MTCO1P15, MTCO1P18, MTCO1P23, MTCO1P47, MTCO1P9, MTCO3P7, MTCYBP3, MTF2, MTFR1, MTHFD2P3,
MTND2P20, MTND2P5, MTND5P19, MTND6P14, MTND6P33, MTREX, MTUS1, MUC15, MUC7, MUSK, MUSTN1, MVB12B, MYBL1, MYCBP2, MYO1A, MYO1B, MYO1D, MYO1E, MYO1H, MYO3B-AS1, MYO9A, MYOCD-AS1, MYOM2, MZT2A, N4BP2L2,
NAA15, NAALAD2, NACA4P, NAE1, NAF1, NAPEPLD, NAV2-AS4, NAV3, NDEL1, NDP-AS1, NDRG1, NDUFA9, NDUFB5, NDUFS1, NDUFV2, NDUFV2-AS1, NDUFV3, NEB, NEDD4L, NEK3, NEK7, NELL1, NELL2, NEO1, NEXN,
NEXN-AS1, NFE2L3, NFIA, NFIB, NFRKB, NFU1, NGF, NHLRC1, NHP2, NIBAN3, NIN, NIPAL2, NKAIN2, NKTR, NLGN1, NLGN4X, NMRAL1, NMU, NR1H2, NR2E1, NR2F1-AS1, NR3C1, NRDC, NRG3, NRG4,
NRIP1, NRXN1, NSF, NSMAF, NSRP1, NSUN6, NT5C3A, NT5DC2, NTAN1, NTM-AS3, NUDT15, NUF2, NUP205, NUP93, NVL, NXN, ODAD2, ODF1, ODF2, OLFM3, OMA1, OPA1, OPCML, OR2A14, OR2AD1P,
OR52A4P, OR52D1, OR5AK4P, OR5V1, OR6C70, OR6C74, OSBPL8, OSR1, OSTF1, OTUD4, OTUD7B, P2RX6, PABPC1, PABPC4L, PACSIN2, PAK3, PALLD, PAQR9-AS1, PARN, PARP8, PATJ, PBRM1, PCBP3, PCDH17, PCDHGB9P,
PCGF6, PCLAF, PCNX1, PCNX2, PCNX4, PCNX4-DT, PDCD11, PDE4D, PDE9A-AS1, PDK1, PDLIM5, PDP1, PDPK1, PDZPH1P, PEAK1, PEX14, PEX5L, PFDN4P1, PGM2L1, PGM3, PGM5, PHACTR2, PHF14, PHF19, PHF5AP4,
PHLPP1, PHOX2B, PIAS1, PIAS2, PIEZO2, PIGA, PIGS, PIGW, PIK3CB, PIK3R4, PIP4P2, PIPOX, PKIB, PKM, PKN1, PKN3, PLEKHF2, PNLDC1, PNN, PNPLA6, POC1A, POF1B, POFUT2, POGLUT3, POLA1,
POLD3, POLDIP3, POLR1F, POR, POU2F1, POU6F2, PPFIA1, PPFIA2, PPFIA2-AS2, PPFIBP1, PPIG, PPIP5K2, PPM1B, PPM1N, PPP1CB, PPP1CC, PPP2R1A, PPP2R5C, PPP6R3, PRCP, PRDM6, PRELID3BP4, PRKAG2, PRKCE, PRKCH,
PRKG2-AS1, PRMT9, PROS1, PROX1-AS1, PRTFDC1, PRTG, PSKH2, PSMA6P3, PSMA7, PSMB1, PSMB4, PSMD1, PSMD14, PSMD14-DT, PSMG2, PTBP2, PTGER2, PTP4A1, PTP4A2, PTPN12, PTPN13, PTPN4, PTPRB, PTPRG-AS1, PTPRM,
PTS, PTTG1IP, PUM2, PYROXD1, QPCT, RAB11A, RAB30, RAB3C, RAB3D, RABGAP1, RACGAP1, RAD51B, RAD9B, RAF1, RAI14, RALGPS2, RANBP2, RAPGEF5, RASA2, RASAL2, RASSF1, RASSF5, RBBP6, RBM39, RBM46,
RBM47, RBM48, RBMS1, RCOR3, RELCH, RESF1, REST, REXO2, RFC1, RGS5, RIF1, RIMS1, RMST, RN7SKP100, RN7SKP13, RN7SKP141, RN7SKP253, RN7SKP40, RN7SKP61, RN7SKP76, RN7SL216P, RN7SL446P, RN7SL60P, RN7SL735P, RNA5SP118,
RNA5SP135, RNA5SP137, RNA5SP154, RNA5SP222, RNA5SP23, RNA5SP269, RNA5SP31, RNA5SP430, RNA5SP447, RNF130, RNF217, RNF34, RNU1-139P, RNU105B, RNU11, RNU12, RNU2-12P, RNU4-1, RNU4-15P, RNU4-18P, RNU4-26P, RNU4-46P, RNU6-1039P, RNU6-1066P, RNU6-107P,
RNU6-1102P, RNU6-1137P, RNU6-1152P, RNU6-1190P, RNU6-1244P, RNU6-130P, RNU6-1338P, RNU6-173P, RNU6-178P, RNU6-197P, RNU6-203P, RNU6-253P, RNU6-259P, RNU6-271P, RNU6-324P, RNU6-340P, RNU6-341P, RNU6-365P, RNU6-397P, RNU6-442P, RNU6-457P, RNU6-469P, RNU6-475P, RNU6-531P, RNU6-554P,
RNU6-558P, RNU6-579P, RNU6-588P, RNU6-628P, RNU6-667P, RNU6-727P, RNU6-784P, RNU6-821P, RNU6-884P, RNU6-912P, RNU6ATAC6P, RNU7-104P, RNU7-153P, RNU7-35P, RNVU1-14, RNY4P17, RNY4P34, ROBO2, RORA-AS1, RPA1, RPL10AP3, RPL17, RPL21P104, RPL21P11, RPL22,
RPL23AP51, RPL23P6, RPL27, RPL31P38, RPL36AP17, RPL36AP20, RPL36AP54, RPL36P15, RPL37, RPL37AP9, RPL38, RPL5P8, RPL7AP36, RPL7AP48, RPL7AP51, RPL7P28, RPL7P49, RPS10P9, RPS12P5, RPS15AP18, RPS15AP3, RPS15AP6, RPS17P12, RPS17P13, RPS21P5,
RPS2P10, RPS2P33, RPS2P55, RPS4XP16, RPS6, RPS6KA5, RPS6KB2, RPS7, RPSAP24, RPSAP70, RRAS2, RRN3P3, RSBN1, RSPRY1, RSRC1, RSU1P3, RTN2, RUFY3, S100G, SAFB2, SALL4, SAP18P3, SASH1, SCAF1, SCARNA5,
SCAT8, SCGB2B2, SCIN, SCML4, SCUBE1, SCYL2, SDC2, SDCBP, SDHC, SEC11C, SEC13, SEC14L1, SEC1P, SEC24D, SECISBP2L, SEL1L, SELL, SEM1, SEMA3A, SEMA3C, SEMA6A, SENP6, SEPTIN11, SERPINB7, SESN1,
SESTD1, SETD5, SETD6, SETDB2, SF1, SF3B6, SGCE, SGIP1, SH2D4A, SH3D19, SH3TC2, SHB, SHC2, SHC4, SHOC1, SHQ1, SIAE, SIAH1, SIMC1, SKAP2, SKP2, SLAIN2, SLC10A6, SLC12A1, SLC12A8,
SLC15A4, SLC15A5, SLC17A5, SLC1A3, SLC25A13, SLC25A31, SLC25A51, SLC35D2, SLC37A4, SLC39A11, SLC3A1, SLC44A1, SLC5A10, SLC5A12, SLC7A5P1, SLC7A8, SLC9A2, SLC9A4, SLIT2, SLMAP, SLX4IP, SMARCA2, SMARCAL1, SMARCC2, SMARCD2,
SMARCE1, SMG1, SMG1P3, SMG7, SMG7-AS1, SMIM30, SMPD4BP, SNAI2, SNAP23, SNCAIP-AS2, SNCAIP-AS3, SNHG25, SNORA50C, SNORA73, SNORD104, SNORD113-9, SNORD114-13, SNORD127, SNORD13, SNORD58A, SNORD73A, SNORD73B, SNRPE, SNTG1, SNX19,
SNX2, SNX24, SNX8, SNX9, SOCS4, SORBS2, SORT1, SOX5, SOX9, SOX9-AS1, SP110, SPAG6, SPAG9, SPATS2L, SPDL1, SPEF2, SPINK1, SPIRE1, SPP1, SPPL2B, SPRED2, SPTBN1, SRGAP3, SRP68, SRR,
SRSF1, SRSF9, SS18, SS18L1, SSBP3, SSC5D, SSTR5, SSTR5-AS1, STARD13, STARD6, STAU1, STIL, STRBP, STRC, STRN3, STRN4, STT3A, STX16, STX18, STX18-AS1, STX5, STX5-DT, STX8, SUGT1, SUMO2P16,
SUN1, SUPT4H1, SUSD1, SUV39H2, SVBP, SVOPL, SYNE1, SYNE1-AS1, SYNE2, SYNPR, TACSTD2, TAF15, TAF1D, TAF2, TAFA2, TAPT1, TARID, TARS2, TARS3, TAS2R7, TAX1BP1, TBC1D14, TBC1D19, TBC1D23, TBC1D2B,
TBC1D31, TBC1D4, TBCA, TBCK, TBX15, TBXAS1, TCF12, TCF4, TCTN1, TCTN3, TDRG1, TECPR2, TECR, TENM2, TENM3, TERF1, TES, TEX56P, TFAP2A, TFAP2D, TFDP3, TG, TGFBR3, THBS4, THUMPD3,
TIAM1, TIAM2, TIGAR, TJP1, TLCD4, TLE4, TLE6, TLN2, TLR10, TM9SF3, TMBIM6, TMED3, TMEM131, TMEM161B-DT, TMEM168, TMEM177, TMEM191A, TMEM205, TMEM209, TMEM246-AS1, TMEM260, TMEM270, TMEM41B, TMEM52B, TMPO,
TMTC2, TNFRSF10B, TNIK, TNK1, TNKS, TOR1AIP1, TOR1AIP2, TPBG, TPD52, TRAJ20, TRAJ21, TRAJ34, TRAJ35, TRAJ37, TRAJ38, TRAK2, TRAPPC12, TRAPPC3, TRAPPC3L, TRAPPC9, TRAV11, TRBV22-1, TRIM37, TRIM43CP, TRIO,
TRIOBP, TRIP12, TRIP4, TRIT1, TRMT1, TRMT9B, TRPM3, TRPM8, TRPS1-AS1, TRUB2, TSPAN8, TSPAN9, TTC13, TTC21B, TTC28, TTC4, TTC41P, TTC8, TTI2, TUBA3FP, TUBB4BP1, TUT1, TXNDC11, TXNDC2, TXNDC5,
TXNRD2, TXNRD3NB-1, TYRP1, TYW2, U2SURP, U2SURP-AS1, UBA1, UBC, UBE2CP2, UBE2E3, UBE2I, UBE4B, UBIAD1, UBN1, UBR3, UBR4, UBR5, UCHL1, UCHL1-DT, UGT1A1, UGT1A4, UGT2B7, UHRF2, ULK4, UNC79,
UPF1, URI1, USP15, USP28, USP3, USP33, USP34, USP47, USP48, USP50, USP6NL, USP6NL-AS1, USPL1, UST, UTP3, UTS2B, VAPA, VARS2, VAV3, VCP, VCX3B, VGLL4, VLDLR, VPS13D, VPS29,
VPS35, VSIG1, VTCN1, WARS1, WASHC2C, WASHC2FP, WBP11, WBP2, WDHD1, WDR17, WDR4, WDR7, WDR7-OT1, WDR74, WDR86-AS1, WLS, WNK1, WSCD1, WWC2, WWTR1-AS1, XBP1, XPNPEP1, XPO5, XPOTP1, XYLT1,
YPEL5, YWHAH-AS1, YWHAZ, Y_RNA, Z82173.1, Z93241.1, Z93930.2, Z99755.2, ZAR1L, ZBED3-AS1, ZBTB2, ZBTB20, ZBTB35, ZBTB38, ZBTB41, ZC2HC1B, ZCCHC8, ZDHHC13, ZDHHC17, ZDHHC2, ZEB2, ZFAND6, ZFP30, ZFPM2, ZFR,
ZGRF1, ZKSCAN1, ZNF10, ZNF106, ZNF16, ZNF169, ZNF207, ZNF217, ZNF219, ZNF23, ZNF385B, ZNF385D-AS2, ZNF429, ZNF490, ZNF540, ZNF571, ZNF639, ZNF714, ZNF775, ZNF781, ZNF791, ZNF80, ZNF830, ZNF891, ZNHIT3,
ZNRF3, ZRANB2-DT, ZZEF1
